# ouabain

Organism: Homo sapiens
Source: Harmonizome dataset GeneRIF Biological Term Annotations
Set type: biological term
Association: gene-biological term associations from literature-supported statements describing functions of genes
Measurement: association by literature curation

Genes (12):
ABCG2 ATP1A1 ATP1B1 CAV1 CD14 CYP11A1 EDN1 EGFR EIF4E HIF1A HSD3B1 MAPK14
